# PMC3196688-1755-8794-4-71-S3.DOC-1-inflammation Binding LT Down

Organism: Homo sapiens
Source: Enrichr library Rummagene signatures
Set type: gene sets mined from supplementary tables of open-access papers
Resource: https://rummagene.com/

Labelled down (37):
ACOX2, ALB, ANGPTL3, ASGR1, CCL15, CCL23, CD209, CDH1, CLDN7, CLEC4G, F8, FCN1, FCN2, FTCD, GCAT, GCDH, GCSH, GOT1, GPNMB, HABP2, HRG, ICAM2, KNG1, LYVE1, MBL2,
MRC1, PAH, PNPO, POSTN, PSAT1, RBP1, RELN, RETSAT, SERPIND1, SHMT1, STAB1, THNSL1

Study: PMC3196688
